CGA codon-amino acid adaptor activity
Drosophila melanogaster, Gene Ontology annotations

A triplet codon-amino acid adaptor activity that recognizes a CGA codon.

Identifier: GO:0033431
Parent terms: is a triplet codon-amino acid adaptor activity
Aspect: molecular function
Evidence codes: ISM sequence model

Genes annotated directly (10):
- tRNA:Arg-TCG-1-1 (transfer RNA:Arginine-TCG 1-1): enables, ISM PMID:26673694
- tRNA:Arg-TCG-2-1 (transfer RNA:Arginine-TCG 2-1): enables, ISM PMID:26673694
- tRNA:Arg-TCG-2-2 (transfer RNA:Arginine-TCG 2-2): enables, ISM PMID:26673694
- tRNA:Arg-TCG-2-3 (transfer RNA:Arginine-TCG 2-3): enables, ISM PMID:26673694
- tRNA:Arg-TCG-2-4 (transfer RNA:Arginine-TCG 2-4): enables, ISM PMID:26673694
- tRNA:Arg-TCG-3-1 (transfer RNA:Arginine-TCG 3-1): enables, ISM PMID:26673694
- tRNA:Arg-TCG-3-2 (transfer RNA:Arginine-TCG 3-2): enables, ISM PMID:26673694
- tRNA:Arg-TCG-3-3 (transfer RNA:Arginine-TCG 3-3): enables, ISM PMID:26673694
- tRNA:Arg-TCG-3-4 (transfer RNA:Arginine-TCG 3-4): enables, ISM PMID:26673694
- tRNA:Arg-TCG-4-1 (transfer RNA:Arginine-TCG 4-1): enables, ISM PMID:26673694
